GO term: atrial cardiac muscle tissue development
Species: Canis lupus familiaris
Database: Gene Ontology annotations
Description: The process whose specific outcome is the progression of cardiac muscle of the atrium over time, from its formation to the mature structure.
Identifier: GO:0003228
Synonyms: atrial myocardium development
Parent terms: is a cardiac muscle tissue development
Child terms with annotated genes: sinoatrial node development (5); atrial cardiac muscle tissue morphogenesis (4)
Aspect: biological process
Evidence codes: IEA electronic annotation

Genes annotated directly (1):
- EDNRA (endothelin receptor type A): involved in, IEA

Further genes annotated to more specific terms (9):
- SHOX2 (SHOX homeobox 2)
- BMP10 (bone morphogenetic protein 10)
- ISL1 (ISL LIM homeobox 1)
- ENG (endoglin)
- PROX1 (prospero homeobox 1)
- MESP1 (mesoderm posterior bHLH transcription factor 1)
- GATA6 (GATA binding protein 6)
- TBX5 (T-box transcription factor 5)
- NOG (noggin)
